Set: Semantic Dementia
Species: Homo sapiens
Database: Harmonizome dataset DisGeNET Gene-Disease Associations
Link: https://www.disgenet.org/browser/0/1/0/C0338462
Set type: disease
Association: gene-disease associations curated from genetic association studies
Measurement: genetic association by data aggregation from genome-wide association and other genetic association studies

Genes (20):
PCBP2 PSEN1 C9orf72 CHMP2B TOMM40 NEFL SMUG1 PSEN2 APP APOE FUS ABCA7 MAPT TARDBP SORL1 TREM2 TMEM106B GRN NOS1 NOS2
